Organism: Homo sapiens
Source: Harmonizome dataset HMDB Metabolites of Enzymes
Set type: metabolite
Association: protein-metabolite associations by manual literature curation
Measurement: association by literature curation

Genes (3):
- AOC3 (amine oxidase copper containing 3)
- SRM (spermidine synthase)
- AOC2 (amine oxidase copper containing 2)

Gene set: Cadaverine
An alkane-alpha,omega-diamine comprising a straight-chain pentane core with amino substitutents at positions 1 and 5. A colourless syrupy liquid diamine with a distinctive unpleasant odour, it is a homologue of putresceine and is formed by the bacterial decarboxylation of lysine that occurs during protein hydrolysis during putrefaction of animal tissue. It is also found in plants such as soyabean. (Chemical Entities of Biological Interest Ontology, CHEBI_18127)
Link: http://www.hmdb.ca/metabolites/HMDB02322
